Organism: Homo sapiens
Source: Harmonizome dataset PFOCR Pathway Figure Associations 2024
Set type: pathway
Association: protein-pathway associations extracted from figures in published literature
Measurement: association by literature curation

Genes (8):
- BMP2 (bone morphogenetic protein 2)
- GSC (goosecoid homeobox)
- NODAL (nodal growth differentiation factor)
- RUNX2 (RUNX family transcription factor 2)
- RUNX3 (RUNX family transcription factor 3)
- TFE3 (transcription factor binding to IGHM enhancer 3)
- TLX2 (T cell leukemia homeobox 2)
- VDR (vitamin D receptor)

Gene list: PMC2853417__F5
Differentially expressed genes in the TGFB signaling pathway (Pathway Figure Optical Character Recognition, )
Study: PMC2853417
Link: https://pfocr.wikipathways.org/figures/PMC2853417__F5.html
